GO term: malonyl-CoA decarboxylase activity
Species: Arabidopsis thaliana
Database: Gene Ontology annotations
Description: Catalysis of the reaction: malonyl-CoA = acetyl-CoA + CO2.
Identifier: GO:0050080
Parent terms: is a carboxy-lyase activity
Aspect: molecular function
Evidence codes: IEA electronic annotation

Genes annotated directly (1):
- AT4G04320 (malonyl-CoA decarboxylase family protein): enables, IEA
